Structure: pectoral fin (part 2 of 3)
Species: Danio rerio
Database: Alliance of Genome Resources curated wild-type expression
Description: Paired fin that is located in the thoracic region of the body.
Identifier: ZFA:0001161
Synonyms: forefin; pectoral fins
Parent terms: is a paired fin
Child terms with annotated genes: pectoral fin musculature (607); pectoral fin skeleton (131); mesenchyme pectoral fin (62); pectoral fin vasculature (5); pectoral fin fold (15); pectoral fin nerve (2)
Aspect: zebrafish anatomy
Further genes annotated only to more specific terms: 552

Genes expressed here, continued:
- gpia: (Larval:Protruding-mouth, RNA in situ); (Larval:Day 5, RNA in situ); 1 more
- gpib: (Larval:Protruding-mouth, RNA in situ) PMID:19166981; (Hatching:Pec-fin, RNA in situ) PMID:19166981
- gpr161b: (Hatching:Long-pec, RNA in situ) PMID:18755178
- gpr84: (Hatching:Long-pec, RNA in situ) PMID:24704214; (Larval:Protruding-mouth, RNA in situ) PMID:24704214
- grem1b: (Pharyngula:Prim-25, RNA in situ); (Pharyngula:Prim-15, RNA in situ)
- grhl2b: (Hatching:Long-pec, RNA in situ) PMID:21610158
- gsc: (Hatching:Long-pec, RNA in situ); (Pharyngula:Prim-15, RNA in situ); 3 more
- gsna: (Larval:Protruding-mouth, RNA in situ)
- gtsf1: (Pharyngula:Prim-15, RNA in situ); (Pharyngula:Prim-25, RNA in situ)
- gyg1b: (Pharyngula:Prim-25, RNA in situ); (Hatching:Long-pec, RNA in situ); 2 more
- hand2 (heart and neural crest derivatives expressed 2): (Pharyngula:High-pec, RNA in situ); (Pharyngula:Prim-25, RNA in situ); 4 more
- hapln1a: (Hatching:Pec-fin, RNA in situ) PMID:19267601; (Pharyngula:High-pec, RNA in situ) PMID:19267601
- hapln3: (Hatching:Long-pec, RNA in situ) PMID:23293587
- has2: (Hatching:Long-pec, RNA in situ); (Pharyngula:High-pec, RNA in situ)
- has3: (Pharyngula:High-pec, RNA in situ); (Pharyngula:Prim-15, RNA in situ); 2 more
- hat1: (Pharyngula:Prim-15, RNA in situ); (Pharyngula:Prim-25, RNA in situ)
- hdac1: (Hatching:Long-pec, RNA in situ) PMID:17716875
- hdac4: (Larval:Protruding-mouth, RNA in situ) PMID:22676467
- hdlbpb: (Hatching:Long-pec, RNA in situ); (Pharyngula:Prim-25, RNA in situ); 1 more
- her7: (Hatching:Long-pec, RNA in situ) PMID:23840804
- her8a: (Pharyngula:Prim-15, RNA in situ); (Pharyngula:Prim-25, RNA in situ)
- hes1: (Hatching:Long-pec, RNA in situ) PMID:23840804
- hes6: (Hatching:Long-pec, RNA in situ) PMID:23840804
- hgfa: (Hatching:Long-pec, RNA in situ) PMID:19035351; (Pharyngula:Prim-25, RNA in situ) PMID:19035351; 1 more
- hgfb (hepatocyte growth factor b): (Hatching:Long-pec, RNA in situ) PMID:19035351
- hhip: (Hatching:Long-pec, RNA-seq) PMID:39417578; (Hatching:Pec-fin, RNA-seq) PMID:39417578; 7 more
- hk1: (Hatching:Long-pec, RNA in situ); (Pharyngula:High-pec, RNA in situ)
- hmcn1: (Pharyngula:High-pec, RNA in situ); (Hatching:Long-pec, RNA in situ)
- hmga2: (Pharyngula:Prim-25, RNA in situ); (Pharyngula:High-pec, RNA in situ); 2 more
- hmgb1a: (Pharyngula:Prim-25, RNA in situ); (Hatching:Long-pec, RNA in situ)
- hmgb1b: (Hatching:Long-pec, RNA in situ); (Pharyngula:Prim-25, RNA in situ)
- hmgn1b: (Hatching:Long-pec, RNA in situ) PMID:28455512
- hnrnpaba: (Larval:Protruding-mouth, RNA in situ); (Hatching:Long-pec, RNA in situ); 1 more
- hnrnpk (heterogeneous nuclear ribonucleoprotein K): (Hatching:Long-pec, RNA in situ)
- hoxa10b: (Hatching:Long-pec, RNA in situ) PMID:21787766
- hoxa11a: (Pharyngula:Prim-15, RNA in situ); (Pharyngula:Prim-25, RNA in situ) PMID:18638469; 2 more
- hoxa11b: (Hatching:Long-pec, RNA in situ); (Pharyngula:Prim-15, RNA in situ); 2 more
- hoxa13a: (Larval:Protruding-mouth, RNA in situ) PMID:38241378; (Larval:Day 4, RNA in situ) PMID:38241378; 1 more
- hoxa13b: (Pharyngula:High-pec, RNA in situ); (Larval:Day 4, RNA in situ) PMID:38241378; 5 more
- hoxa2b: (Pharyngula:Prim-25, RNA in situ); (Pharyngula:Prim-15, RNA in situ)
- hoxa5a: (Pharyngula:Prim-15, RNA in situ); (Pharyngula:High-pec, RNA in situ); 2 more
- hoxa9a: (Hatching:Long-pec, RNA in situ) PMID:21787766; (Hatching:Long-pec, RNA in situ) PMID:18638469; 1 more
- hoxa9b: (Hatching:Long-pec, RNA in situ) PMID:22619390; (Hatching:Long-pec, RNA in situ) PMID:21787766; 1 more
- hoxc10a: (Hatching:Long-pec, RNA in situ) PMID:21787766
- hoxc1a: (Pharyngula:Prim-25, RNA in situ); (Pharyngula:Prim-15, RNA in situ)
- hoxc4a: (Hatching:Long-pec, RNA in situ); (Pharyngula:High-pec, RNA in situ); 2 more
- hoxc6a: (Pharyngula:Prim-15, RNA in situ); (Pharyngula:Prim-25, RNA in situ); 2 more
- hoxc8a: (Pharyngula:Prim-15, RNA in situ); (Pharyngula:Prim-25, RNA in situ); 2 more
- hoxc9a (homeobox C9a): (Hatching:Long-pec, RNA in situ) PMID:21787766
- hoxd11a: (Pharyngula:Prim-15, RNA in situ); (Pharyngula:Prim-25, RNA in situ); 2 more
- hoxd12a: (Pharyngula:Prim-25, RNA in situ) PMID:17851529
- hoxd13a: (Hatching:Long-pec, RNA in situ) PMID:38241378; (Pharyngula:Prim-25, RNA in situ); 6 more
- hoxd4a: (Pharyngula:Prim-15, RNA in situ); (Pharyngula:High-pec, RNA in situ); 2 more
- hoxd9a: (Hatching:Long-pec, RNA in situ) PMID:22619390
- hs2st1a: (Pharyngula:Prim-25, RNA in situ) PMID:17195182; (Hatching:Long-pec, RNA in situ) PMID:17195182
- hs3st1: (Hatching:Long-pec, RNA in situ) PMID:17075882
- hs6st1a: (Hatching:Long-pec, RNA in situ) PMID:17075883; (Hatching:Long-pec, RNA in situ); 1 more
- hs6st1b (heparan sulfate 6-O-sulfotransferase 1b): (Hatching:Long-pec, RNA in situ) PMID:17075883; (Pharyngula:Prim-25, RNA in situ) PMID:17075883
- hs6st2: (Pharyngula:Prim-25, RNA in situ) PMID:17075883
- hs6st3b: (Hatching:Long-pec, RNA in situ) PMID:17075883
- hsp90b1: (Pharyngula:Prim-15, RNA in situ); (Pharyngula:Prim-25, RNA in situ)
- hspa5: (Hatching:Long-pec, RNA in situ); (Pharyngula:High-pec, RNA in situ)
- hspa8: (Larval:Day 5, RNA in situ); (Hatching:Long-pec, RNA in situ)
- hspe1: (Pharyngula:Prim-15, RNA in situ); (Pharyngula:Prim-25, RNA in situ)
- iars1: (Hatching:Long-pec, RNA in situ) PMID:34872004
- icn (ictacalcin): (Larval:Day 5, RNA in situ) PMID:18275604
- id1 (inhibitor of DNA binding 1, HLH protein): (Hatching:Long-pec, RNA in situ); (Pharyngula:Prim-25, RNA in situ)
- id3: (Pharyngula:High-pec, RNA in situ); (Hatching:Long-pec, RNA in situ)
- idh1: (Hatching:Long-pec, RNA in situ) PMID:24588364; (Larval:Protruding-mouth, RNA in situ) PMID:24588364
- idh3b: (Pharyngula:High-pec, RNA in situ); (Hatching:Long-pec, RNA in situ)
- ier5l: (Pharyngula:High-pec, RNA in situ); (Hatching:Long-pec, RNA in situ)
- ift46: (Pharyngula:Prim-25, RNA in situ) PMID:25722189
- ift80: (Larval:Protruding-mouth, RNA in situ) PMID:20207966
- igdcc3: (Pharyngula:Prim-25, RNA in situ); (Hatching:Long-pec, RNA in situ); 2 more
- igfbp3: (Hatching:Long-pec, RNA in situ)
- igfbp5b: (Hatching:Long-pec, RNA in situ); (Pharyngula:Prim-15, RNA in situ); 2 more
- im:5546437: (Hatching:Long-pec, RNA in situ); (Pharyngula:High-pec, RNA in situ); 2 more
- im:7145019: (Hatching:Long-pec, RNA in situ); (Pharyngula:Prim-15, RNA in situ); 2 more
- im:7145044: (Pharyngula:High-pec, RNA in situ); (Pharyngula:Prim-15, RNA in situ); 2 more
- im:7148428: (Pharyngula:Prim-15, RNA in situ); (Pharyngula:Prim-25, RNA in situ)
- im:7159118: (Pharyngula:Prim-25, RNA in situ); (Pharyngula:High-pec, RNA in situ); 2 more
- im:7160415: (Pharyngula:Prim-15, RNA in situ); (Pharyngula:Prim-25, RNA in situ)
- im:7160421: (Hatching:Long-pec, RNA in situ); (Pharyngula:Prim-25, RNA in situ); 2 more
- inka1b: (Hatching:Long-pec, RNA in situ); (Pharyngula:Prim-15, RNA in situ); 2 more
- ipo9: (Pharyngula:Prim-15, RNA in situ); (Pharyngula:Prim-25, RNA in situ)
- irs1: (Hatching:Long-pec, RNA in situ) PMID:29390112
- irx2a (iroquois homeobox 2a): (Hatching:Long-pec, RNA in situ) PMID:16217788
- irx5a: (Hatching:Long-pec, RNA in situ) PMID:16217788
- irx5b: (Hatching:Long-pec, RNA in situ) PMID:16217788
- itga3b: (Pharyngula:High-pec, RNA in situ); (Hatching:Long-pec, RNA in situ)
- itga9 (integrin subunit alpha 9): (Pharyngula:Prim-15, RNA in situ); (Pharyngula:Prim-25, RNA in situ)
- itgb3a: (Hatching:Pec-fin, RNA in situ) PMID:17626277
- itgb6 (integrin subunit beta 6): (Hatching:Long-pec, RNA in situ); (Pharyngula:High-pec, RNA in situ)
- jag1b: (Hatching:Long-pec, RNA in situ) PMID:30327840
- jag2b: (Hatching:Long-pec, RNA in situ) PMID:23840804; (Hatching:Long-pec, RNA in situ) PMID:15830385; 1 more
- jam2a: (Larval:Protruding-mouth, RNA in situ) PMID:26370768; (Hatching:Long-pec, RNA in situ) PMID:26370768
- jam2b: (Pharyngula:Prim-25, RNA in situ); (Hatching:Long-pec, RNA in situ) PMID:26370768; 2 more
- jazf1b: (Larval:Protruding-mouth, RNA in situ) PMID:20816938
- k31: (Hatching:Long-pec, RNA in situ) PMID:18366661
- kank1a: (Hatching:Long-pec, RNA in situ) PMID:27292017
- kank2: (Hatching:Long-pec, RNA in situ) PMID:27292017
- katnb1: (Hatching:Pec-fin, RNA in situ) PMID:25521378; (Larval:Protruding-mouth, RNA in situ) PMID:25521378
- kcnf1a (potassium voltage-gated channel, subfamily F, member 1a): (Pharyngula:High-pec, RNA in situ); (Hatching:Long-pec, RNA in situ)
- kcnj11: (Larval:Protruding-mouth, RNA in situ) PMID:34558132
- kcnj2a: (Hatching:Long-pec, RNA in situ) PMID:34558132; (Larval:Protruding-mouth, RNA in situ) PMID:34558132
- kcnj4: (Hatching:Long-pec, RNA in situ) PMID:34558132
- kcnj5: (Larval:Protruding-mouth, RNA in situ) PMID:34558132
- kcnj6: (Larval:Protruding-mouth, RNA in situ) PMID:34558132
- kcnma1a: (Larval:Protruding-mouth, RNA in situ) PMID:33728688
- kcnmb3 (potassium calcium-activated channel subfamily M regulatory beta subunit 3): (Larval:Protruding-mouth, RNA in situ) PMID:33728688
- kcnn1b: (Larval:Protruding-mouth, RNA in situ) PMID:33728688
- kcnn2: (Larval:Protruding-mouth, RNA in situ) PMID:33728688
- kctd10: (Pharyngula:Prim-15, RNA in situ) PMID:24430697
- kctd15a: (Hatching:Long-pec, RNA in situ); (Pharyngula:High-pec, RNA in situ); 2 more
- kdrl: (Adult, RT-PCR) PMID:32978241
- khdrbs1a: (Larval:Protruding-mouth, RNA in situ) PMID:29354154; (Larval:Protruding-mouth, RNA in situ); 3 more
- khdrbs1b: (Hatching:Long-pec, RNA in situ) PMID:29354154; (Hatching:Long-pec, RNA in situ); 3 more
- kif17: (Hatching:Long-pec, RNA in situ) PMID:18304522
- kirrel1a: (Pharyngula:Prim-15, RNA in situ); (Pharyngula:Prim-25, RNA in situ); 2 more
- klf2a: (Hatching:Long-pec, RNA in situ) PMID:26506092; (Larval:Day 5, RNA in situ) PMID:26506092; 2 more
- klf2b: (Larval:Protruding-mouth, RNA in situ) PMID:26506092; (Hatching:Long-pec, RNA in situ) PMID:26506092
- klf4: (Hatching:Long-pec, RNA in situ) PMID:26506092; (Larval:Day 4, RNA in situ) PMID:21687630; 1 more
- krt8: (Hatching:Long-pec, RNA in situ); (Pharyngula:High-pec, RNA in situ)
- l1camb (L1 cell adhesion molecule, paralog b): (Pharyngula:Prim-15, RNA in situ) PMID:21073867
- lama1: (Hatching:Long-pec, RNA in situ) PMID:21246659; (Larval:Protruding-mouth, RNA in situ) PMID:21246659
- lama3: (Hatching:Long-pec, RNA in situ) PMID:21246659; (Larval:Protruding-mouth, RNA in situ) PMID:21246659
- lama4: (Pharyngula:High-pec, RNA in situ); (Hatching:Long-pec, RNA in situ)
- lama5 (laminin subunit alpha 5): (Larval:Protruding-mouth, RNA in situ) PMID:21246659; (Hatching:Long-pec, RNA in situ) PMID:21246659; 1 more
- lamb1a: (Larval:Protruding-mouth, RNA in situ) PMID:21246659; (Hatching:Long-pec, RNA in situ) PMID:21246659
- lamb1b: (Hatching:Long-pec, RNA in situ) PMID:21246659; (Larval:Protruding-mouth, RNA in situ) PMID:21246659
- lamb2: (Larval:Protruding-mouth, RNA in situ) PMID:21246659; (Hatching:Long-pec, RNA in situ) PMID:21246659
- lamb2l: (Larval:Protruding-mouth, RNA in situ) PMID:21246659; (Hatching:Long-pec, RNA in situ) PMID:21246659
- lamb4: (Larval:Protruding-mouth, RNA in situ) PMID:21246659; (Hatching:Long-pec, RNA in situ) PMID:21246659
- lamc1: (Pharyngula:High-pec, RNA in situ); (Hatching:Long-pec, RNA in situ); 2 more
- lamc3: (Hatching:Long-pec, RNA in situ) PMID:21246659; (Larval:Protruding-mouth, RNA in situ) PMID:21246659
- lats1 (large tumor suppressor kinase 1): (Hatching:Long-pec, RNA in situ) PMID:19842174
- lats2: (Hatching:Long-pec, RNA in situ) PMID:19842174
- lbx1a: (Hatching:Long-pec, RNA in situ) PMID:21787766; (Hatching:Long-pec, RNA in situ) PMID:19216761
- lbx1b: (Pharyngula:Prim-15, RNA in situ); (Hatching:Long-pec, RNA in situ); 2 more
- lbx2: (Hatching:Long-pec, RNA in situ) PMID:19216761
- lgr4: (Larval:Protruding-mouth, RNA in situ) PMID:21570488
- lgr6: (Larval:Protruding-mouth, RNA in situ) PMID:21570488
- lhx9: (Hatching:Long-pec, RNA in situ) PMID:33579692; (Hatching:Pec-fin, RNA in situ) PMID:33579692; 2 more
- limk1a (LIM domain kinase 1a): (Larval:Day 4, RNA in situ) PMID:17300993
- limk2: (Hatching:Long-pec, RNA in situ) PMID:17300993
- lmna: (Hatching:Long-pec, RNA in situ) PMID:21479207
- lmo4b: (Hatching:Long-pec, RNA in situ); (Pharyngula:High-pec, RNA in situ)
- lmo4la (LIM domain only 4-like a): (Pharyngula:Prim-25, RNA in situ); (Pharyngula:Prim-15, RNA in situ); 2 more
- lmo7a: (Larval:Day 4, RNA in situ) PMID:19035355; (Hatching:Long-pec, RNA in situ) PMID:19035355
- loxa: (Larval:Protruding-mouth, RNA in situ) PMID:18467084; (Hatching:Long-pec, RNA in situ) PMID:18467084
- loxl2b: (Pharyngula:High-pec, RNA in situ); (Hatching:Long-pec, RNA in situ)
- lpin1a: (Larval:Protruding-mouth, RNA in situ) PMID:33456573
- lpla (lipoprotein lipase a): (Larval:Day 5, RNA in situ) PMID:24905963; (Larval:Day 4, RNA in situ) PMID:24905963
- lrp4: (Hatching:Long-pec, RNA in situ) PMID:30327840; (Hatching:Long-pec, RNA in situ) PMID:33456573; 2 more
- lrp5: (Larval:Protruding-mouth, RNA in situ) PMID:26121341; (Larval:Protruding-mouth, RNA in situ) PMID:28677207
- lrpprc: (Pharyngula:High-pec, RNA in situ); (Hatching:Long-pec, RNA in situ)
- lrrfip2: (Hatching:Long-pec, RNA in situ); (Pharyngula:High-pec, RNA in situ)
- ltv1: (Pharyngula:High-pec, RNA in situ); (Pharyngula:Prim-15, RNA in situ); 2 more
- lye: (Hatching:Long-pec, RNA in situ) PMID:22415300; (Larval:Protruding-mouth, RNA in situ) PMID:22415300
- mab21l2: (Larval:Protruding-mouth, RNA in situ) PMID:21360786
- mak: (Hatching:Long-pec, RNA in situ) PMID:38813692
- mapk12a: (Hatching:Long-pec, RNA in situ) PMID:16774848
- mapk14a: (Pharyngula:High-pec, RNA in situ) PMID:16774848
- mapk15: (Hatching:Long-pec, RNA in situ) PMID:16774848
- mapk6: (Hatching:Long-pec, RNA in situ) PMID:16774848
- mapk8b: (Hatching:Long-pec, RNA in situ) PMID:16774848
- mars1: (Hatching:Long-pec, RNA in situ) PMID:34872004
- matn1: (Larval:Protruding-mouth, immunohistochemistry) PMID:24293366
- mb (myoglobin): (Larval:Day 4, RNA in situ) PMID:19378255; (Hatching:Long-pec, RNA in situ) PMID:19378255
- mcm4: (Pharyngula:Prim-25, RNA in situ)
- mcm5: (Pharyngula:Prim-15, RNA in situ) PMID:18811955; (Pharyngula:Prim-25, RNA in situ) PMID:18811955; 1 more
- mcoln1a: (Hatching:Long-pec, RNA in situ) PMID:23585356
- mdfi: (Pharyngula:Prim-15, RNA in situ); (Pharyngula:High-pec, RNA in situ); 2 more
- mdh1aa: (Hatching:Long-pec, RNA in situ)
- mecom: (Larval:Protruding-mouth, RNA in situ) PMID:18231586; (Larval:Protruding-mouth, RNA in situ) PMID:26436547; 4 more
- med13b: (Hatching:Long-pec, RNA in situ) PMID:25137640
- mef2ca: (Larval:Protruding-mouth, RNA in situ) PMID:20652955
- meis1b: (Larval:Days 14-20, RNA in situ) PMID:29719716; (Pharyngula:High-pec, RNA in situ); 2 more
- meis3: (Pharyngula:Prim-25, RNA in situ); (Hatching:Long-pec, RNA in situ) PMID:11684652
- meltf: (Pharyngula:High-pec, RNA in situ); (Hatching:Long-pec, RNA in situ)
- meox1: (Hatching:Long-pec, RNA in situ) PMID:25119043
- met: (Hatching:Long-pec, RNA in situ) PMID:19035351
- metap1: (Hatching:Long-pec, RNA in situ); (Pharyngula:High-pec, RNA in situ)
- metap2b: (Hatching:Long-pec, RNA in situ) PMID:21937698
- mgll: (Hatching:Long-pec, RNA in situ) PMID:27623930
- mib1: (Hatching:Long-pec, RNA in situ) PMID:23840804
- mib2: (Hatching:Long-pec, RNA in situ) PMID:23840804
- mical2b: (Larval:Protruding-mouth, RNA in situ) PMID:21035094
- mical3a: (Larval:Protruding-mouth, RNA in situ) PMID:21035094
- micall1a: (Larval:Protruding-mouth, RNA in situ) PMID:21035094
- micall2b: (Larval:Protruding-mouth, RNA in situ) PMID:21035094
- mif: (Hatching:Long-pec, RNA in situ) PMID:18068224
- mir133b: (Hatching:Long-pec, RNA in situ) PMID:23285158
- mir196d: (Hatching:Long-pec, RNA in situ) PMID:21787766
- mir27a: (Hatching:Long-pec, RNA in situ) PMID:28625871; (Larval:Protruding-mouth, RNA in situ) PMID:28625871
- mllt3 (MLLT3 super elongation complex subunit): (Pharyngula:High-pec, RNA in situ); (Hatching:Long-pec, RNA in situ)
- mmd: (Larval:Protruding-mouth, RNA in situ) PMID:22814753
- mmd2a: (Larval:Protruding-mouth, RNA in situ) PMID:22814753
- mmp13a.1: (Larval:Protruding-mouth, RNA in situ) PMID:23458150
- mmp14a: (Larval:Protruding-mouth, RNA in situ) PMID:23326364; (Hatching:Long-pec, RNA in situ) PMID:23326364
- mmp14b: (Hatching:Long-pec, RNA in situ) PMID:23326364; (Larval:Protruding-mouth, RNA in situ) PMID:23326364
- mmp15b: (Larval:Days 7-13, RNA in situ) PMID:22684036; (Hatching:Long-pec, RNA in situ) PMID:22684036; 2 more
- mmrn2b: (Larval:Protruding-mouth, RNA in situ) PMID:18095348; (Hatching:Long-pec, RNA in situ) PMID:18095348
- mpc1: (Larval:Protruding-mouth, RNA in situ) PMID:28397687
- mpc2b: (Larval:Protruding-mouth, RNA in situ) PMID:28397687
- mrpl12: (Pharyngula:Prim-25, RNA in situ); (Pharyngula:Prim-15, RNA in situ)
- mrps27: (Pharyngula:High-pec, RNA in situ); (Pharyngula:Prim-15, RNA in situ); 2 more
- mrps35: (Hatching:Long-pec, RNA in situ); (Pharyngula:High-pec, RNA in situ)
- msna: (Hatching:Long-pec, RNA in situ); (Pharyngula:Prim-15, RNA in situ); 2 more
- msx2a: (Larval:Days 21-29, RNA in situ) PMID:18833299
- msx2b: (Hatching:Long-pec, RNA in situ); (Pharyngula:Prim-25, RNA in situ); 2 more
- msx3: (Pharyngula:High-pec, RNA in situ); (Pharyngula:Prim-25, RNA in situ); 4 more
- mtrex: (Larval:Protruding-mouth, RNA in situ) PMID:17542649; (Larval:Day 5, RNA in situ) PMID:17542649; 1 more
- musk: (Hatching:Long-pec, RNA in situ); (Pharyngula:High-pec, RNA in situ)
- mxra8a: (Pharyngula:High-pec, RNA in situ); (Hatching:Long-pec, RNA in situ); 1 more
- mxra8b: (Pharyngula:Prim-25, RNA in situ); (Pharyngula:Prim-15, RNA in situ)
- mybpha: (Larval:Day 5, RNA in situ)
- myca: (Hatching:Long-pec, RNA in situ) PMID:17553562; (Larval:Protruding-mouth, RNA in situ) PMID:17553562; 2 more
- mycb: (Larval:Protruding-mouth, RNA in situ) PMID:17553562; (Hatching:Long-pec, RNA in situ) PMID:17553562
- mych: (Hatching:Long-pec, RNA in situ) PMID:17553562; (Larval:Protruding-mouth, RNA in situ) PMID:17553562
- mycla: (Larval:Protruding-mouth, RNA in situ) PMID:17553562; (Hatching:Long-pec, RNA in situ) PMID:17553562
- myclb: (Larval:Protruding-mouth, RNA in situ) PMID:17553562; (Hatching:Long-pec, RNA in situ) PMID:17553562
- mycn: (Hatching:Long-pec, RNA in situ) PMID:17553562; (Larval:Protruding-mouth, RNA in situ) PMID:17553562
- myf5: (Larval:Days 7-13, RNA in situ) PMID:18081190; (Pharyngula:Prim-15, RNA in situ) PMID:23760954; 1 more
- myf6: (Hatching:Long-pec, RNA in situ); (Pharyngula:High-pec, RNA in situ)
- myh9a: (Hatching:Long-pec, RNA in situ) PMID:23665442
- myh9b: (Hatching:Long-pec, RNA in situ) PMID:23665442
- myhc4: (Hatching:Pec-fin, RNA in situ) PMID:24523292; (Larval:Protruding-mouth, RNA in situ) PMID:24523292
- myhz1.1: (Hatching:Long-pec, RNA in situ); (Larval:Protruding-mouth, RNA in situ); 3 more
- myhz2: (Larval:Protruding-mouth, RNA in situ) PMID:24523292; (Hatching:Pec-fin, RNA in situ) PMID:24523292
- myl1: (Hatching:Long-pec, RNA in situ); (Larval:Day 5, RNA in situ)
- mylz3: (Larval:Protruding-mouth, RNA in situ); (Hatching:Long-pec, RNA in situ); 1 more
- mynn: (Larval:Protruding-mouth, RNA in situ) PMID:35712083; (Hatching:Long-pec, RNA in situ) PMID:35712083
- myo1cb: (Larval:Protruding-mouth, immunohistochemistry) PMID:23715127
- myod1 (myogenic differentiation 1): (Larval:Protruding-mouth, RNA in situ) PMID:26042028; (Larval:Days 7-13, RNA in situ) PMID:18081190; 2 more
- myog: (Larval:Days 7-13, RNA in situ) PMID:18081190; (Hatching:Long-pec, RNA in situ) PMID:23760954
- myom1a: (Pharyngula:High-pec, RNA in situ); (Hatching:Long-pec, RNA in situ)
- naa10: (Larval:Protruding-mouth, RNA in situ) PMID:26251455
- naa80: (Larval:Protruding-mouth, RNA in situ) PMID:39384430; (Hatching:Long-pec, RNA in situ) PMID:39384430
- nap1l1: (Pharyngula:Prim-25, RNA in situ); (Hatching:Long-pec, RNA in situ) PMID:31669493; 2 more
- nap1l4a: (Larval:Protruding-mouth, RNA in situ) PMID:31669493; (Hatching:Long-pec, RNA in situ) PMID:31669493
- nars1: (Hatching:Long-pec, RNA in situ) PMID:34872004
- nasp: (Pharyngula:Prim-25, RNA in situ); (Pharyngula:Prim-15, RNA in situ)
- ncam1a (neural cell adhesion molecule 1a): (Pharyngula:High-pec, RNA in situ); (Hatching:Long-pec, RNA in situ)
- ncapd2: (Pharyngula:Prim-25, RNA in situ); (Pharyngula:Prim-15, RNA in situ)
- ndst1a: (Larval:Protruding-mouth, RNA in situ) PMID:25767878
- ndst1b: (Larval:Protruding-mouth, RNA in situ) PMID:25767878
- ndst3: (Larval:Protruding-mouth, RNA in situ) PMID:25767878
- ndufa8: (Pharyngula:High-pec, RNA in situ); (Hatching:Long-pec, RNA in situ)
- ndufb10: (Pharyngula:High-pec, RNA in situ); (Hatching:Long-pec, RNA in situ)
- ndufb11: (Pharyngula:Prim-15, RNA in situ); (Pharyngula:Prim-25, RNA in situ)
- ndufv2: (Hatching:Long-pec, RNA in situ); (Pharyngula:High-pec, RNA in situ)
- neb: (Pharyngula:High-pec, RNA in situ); (Hatching:Long-pec, RNA in situ)
- neo1a: (Larval:Protruding-mouth, RNA in situ); (Pharyngula:Prim-25, RNA in situ); 1 more
- nfe2l3 (nfe2 like bZIP transcription factor 3): (Hatching:Pec-fin, RT-PCR) PMID:24298298
- nip7: (Pharyngula:High-pec, RNA in situ); (Hatching:Long-pec, RNA in situ)
- nipsnap1: (Larval:Day 4, RNA in situ) PMID:30982665; (Hatching:Long-pec, RNA in situ) PMID:30982665; 1 more
- noc3l (NOC3-like DNA replication regulator): (Pharyngula:Prim-15, RNA in situ); (Pharyngula:Prim-25, RNA in situ); 2 more
- nog3: (Hatching:Long-pec, RNA in situ) PMID:10491267
- nop16: (Pharyngula:High-pec, RNA in situ); (Pharyngula:Prim-15, RNA in situ); 2 more
- nop2: (Pharyngula:Prim-15, RNA in situ); (Pharyngula:Prim-25, RNA in situ)
- nop58: (Pharyngula:Prim-25, RNA in situ); (Pharyngula:Prim-15, RNA in situ)
- notch1a: (Hatching:Long-pec, RNA in situ) PMID:23840804; (Hatching:Long-pec, RNA in situ) PMID:23454196
- notch2: (Hatching:Long-pec, RNA in situ) PMID:23840804
- notch3: (Hatching:Long-pec, RNA in situ) PMID:23840804
- npr2 (natriuretic peptide receptor 2): (Larval:Protruding-mouth, RNA in situ) PMID:30018004; (Hatching:Long-pec, RNA in situ) PMID:30018004
- nr0b1: (Pharyngula:Prim-5, RNA in situ) PMID:16840536; (Pharyngula:Prim-15, RNA in situ) PMID:16840536; 1 more
- nr2f2 (nuclear receptor subfamily 2, group F, member 2): (Hatching:Long-pec, RNA in situ) PMID:22836912; (Larval:Protruding-mouth, RNA in situ) PMID:22836912
- nr3c1: (Hatching:Long-pec, RNA in situ) PMID:24796658
- nr4a1: (Hatching:Long-pec, RNA in situ); (Pharyngula:High-pec, RNA in situ)
- nr5a2: (Hatching:Long-pec, RNA in situ) PMID:18950725
- nr6a1a: (Larval:Protruding-mouth, RNA in situ) PMID:41733738
- nr6a1b: (Larval:Protruding-mouth, RNA in situ) PMID:41733738
- nsfb: (Hatching:Long-pec, RNA in situ) PMID:26618645
- nsmce4a: (Pharyngula:Prim-15, RNA in situ); (Pharyngula:Prim-25, RNA in situ)
- ntd5: (Pharyngula:High-pec, RNA in situ); (Pharyngula:Prim-25, RNA in situ); 2 more
- ntn2: (Larval:Protruding-mouth, RNA in situ) PMID:15973704; (Hatching:Long-pec, RNA in situ) PMID:15973704
- nucb2a: (Hatching:Long-pec, RNA in situ); (Pharyngula:High-pec, RNA in situ); 2 more
- nucks1a: (Hatching:Long-pec, RNA in situ); (Pharyngula:Prim-25, RNA in situ)
- nup62l: (Larval:Day 4, RNA in situ) PMID:25605329; (Larval:Protruding-mouth, RNA in situ) PMID:25605329
- nup88: (Hatching:Long-pec, RNA in situ); (Pharyngula:Prim-25, RNA in situ)
- oclnb: (Pharyngula:Prim-25, RNA in situ); (Hatching:Long-pec, RNA in situ); 2 more
- ofcc1: (Hatching:Long-pec, RNA in situ) PMID:25963169; (Pharyngula:Prim-25, RNA in situ) PMID:25963169
- olfm1a: (Hatching:Long-pec, RNA in situ); (Pharyngula:High-pec, RNA in situ)
- onecut1: (Hatching:Long-pec, RNA in situ) PMID:15385156
- oprd1a: (Hatching:Long-pec, RNA in situ) PMID:23226419
- oprd1b: (Hatching:Long-pec, RNA in situ) PMID:23226419
- oprm1: (Hatching:Long-pec, RNA in situ) PMID:18082336; (Hatching:Long-pec, RNA in situ) PMID:23226419
- osr1: (Larval:Protruding-mouth, RNA in situ) PMID:22129829; (Hatching:Pec-fin, RNA in situ) PMID:17011543
- osr2: (Hatching:Pec-fin, RNA in situ) PMID:17011543; (Larval:Protruding-mouth, RNA in situ) PMID:22129829
- ovol1a: (Hatching:Long-pec, RNA in situ) PMID:20463035
- oxa1l: (Hatching:Long-pec, RNA in situ); (Pharyngula:High-pec, RNA in situ)
- pa2g4a: (Hatching:Long-pec, RNA in situ); (Pharyngula:High-pec, RNA in situ)
- pabpc1a: (Hatching:Long-pec, RNA in situ); (Pharyngula:Prim-25, RNA in situ)
- pacsin2: (Pharyngula:High-pec, RNA in situ); (Hatching:Long-pec, RNA in situ)
- palm1a: (Pharyngula:High-pec, RNA in situ); (Hatching:Long-pec, RNA in situ)
- palm1b: (Pharyngula:Prim-15, RNA in situ); (Pharyngula:Prim-25, RNA in situ)
- parp16: (Hatching:Long-pec, RNA in situ); (Pharyngula:High-pec, RNA in situ); 1 more
- pawr: (Hatching:Long-pec, RNA in situ); (Pharyngula:High-pec, RNA in situ)
- pax3a: (Pharyngula:Prim-15, RNA in situ); (Pharyngula:Prim-25, RNA in situ)
- pax7a: (Hatching:Long-pec, RNA in situ) PMID:34435397; (Larval:Days 7-13, immunohistochemistry) PMID:18081190
- pax7b: (Hatching:Long-pec, RNA in situ) PMID:34435397
- pcca: (Hatching:Long-pec, RNA in situ); (Pharyngula:High-pec, RNA in situ)
- pcdh18a: (Hatching:Long-pec, RNA in situ) PMID:18468594
- pcdh18b (protocadherin 18b): (Larval:Protruding-mouth, RNA in situ) PMID:18415941; (Pharyngula:Prim-25, RNA in situ) PMID:18415941; 2 more
- pcna: (Hatching:Long-pec, RNA in situ) PMID:16378757; (Pharyngula:Prim-25, RNA in situ) PMID:16121254; 3 more
- pdgfra: (Pharyngula:High-pec, RNA in situ); (Pharyngula:Prim-15, RNA in situ); 2 more
- pdlim1: (Pharyngula:Prim-15, RNA in situ) PMID:17045553; (Hatching:Long-pec, RNA in situ) PMID:17045553
- pdlim4: (Pharyngula:Prim-15, RNA in situ) PMID:17045553
- pdlim5a: (Hatching:Long-pec, RNA in situ) PMID:17937393
- pdlim7: (Hatching:Long-pec, RNA in situ) PMID:17937393; (Larval:Day 4, RNA in situ) PMID:17937393
- pds5b: (Hatching:Long-pec, RNA in situ) PMID:19723591
- peli1b: (Hatching:Long-pec, RNA in situ) PMID:30716445; (Pharyngula:Prim-25, RNA in situ) PMID:30716445
- pfn1: (Larval:Protruding-mouth, RNA in situ) PMID:30165106
- pgam2: (Pharyngula:Prim-25, RNA in situ); (Pharyngula:Prim-15, RNA in situ)
- phb2b: (Pharyngula:High-pec, RNA in situ); (Pharyngula:Prim-15, RNA in situ); 2 more
- phc2a: (Larval:Protruding-mouth, RNA in situ) PMID:29985950; (Hatching:Long-pec, RNA in situ) PMID:29985950
- phf21ab: (Hatching:Long-pec, RNA in situ) PMID:22770980
- phlda2 (pleckstrin homology-like domain, family A, member 2): (Pharyngula:Prim-15, RNA in situ); (Pharyngula:Prim-25, RNA in situ)
